Organism: Homo sapiens
Source: TargetScan Human 7.2
Method: predicted from conserved seed matches in 3' UTRs; 8mer sites are usually the strongest, then 7mer-m8 and 7mer-A1

Predicted targets whose best site is 7mer-a1 (225):
CCDC6, KLHL18, NMT2, PAIP2B, SERPINH1, FRK, NRIP1, THOC2, RNF157, DENND5A, WASF3, ADNP, LANCL3, RAN, SMCHD1, KCNN3, FAM168B, ZNRF3, MIF4GD, DSC3, MRPS23, PER2, ATXN7, BCAT2, POU3F3,
SNX24, PAK3, NAA20, HOXD10, MAF1, GABRQ, ARID4A, KCMF1, DKK1, ISL2, TERT, ATAD2B, PHF19, MAML1, SBNO1, NR4A3, PDE4D, CECR2, AKIRIN2, TULP4, MAPKBP1, ESRRA, ARHGAP19, LARP4B, GNAO1,
RPS6KA5, LDLRAD2, LHPP, ARPC5L, SYNGR1, SDC2, ADGRB3, CCDC171, FOXJ3, CDV3, COPZ1, TIMP4, EFNB2, AHSA2P, THRB, NOVA2, ANKFY1, KIFC2, UBE2R2, MYCN, LRRC40, ANK3, CAMKK1, SMTNL2, CAMK2G,
LETMD1, IMPA1, UBE2W, RDH10, TJP1, HAUS5, STRN, RAB15, TBPL1, SPRY2, DGKH, SLC5A3, PPP3R1, POLDIP2, PHF5A, ENTREP3, STRIP1, MTHFD1L, SETD5, OXLD1, CSNK1G3, APPL1, CACNA1C, SLC66A2, COPS2,
LRRC4C, BCL2L2, GAN, TMEM184C, PEG10, SYNRG, USP47, CCNYL1, GPR6, BCKDK, DYNC1I1, TARDBP, PRPF38B, JPH3, ELAVL3, YAF2, MTF1, CENPP, SLC44A1, FZD4, EN2, CAMK2N1, HMGB1, DGCR2, ZBTB8A,
RBBP6, THY1, TSLIG3A, ZBTB16, HTT, SLITRK3, SRSF10, GALNTL6, ADGRA2, OSBPL6, C6orf62, PKIA, DSC1, SF1, SV2C, NAV2, GNS, PRR14L, KLF4, MGA, SLC35A3, KIAA0232, ERLIN1, IMPG1, AP3M1,
SOCS7, CCNJ, PIANP, NAV1, G3BP2, KPNA4, PURA, MXD4, SLC71A2, CLSPN, TSPAN31, HSPA12A, STX3, HSD3B7, RC3H1, ENTPD4, SCAF8, KCND1, TAOK1, TMEM150A, MCFD2, TSHZ1, ABI2, GGA3, CTNND1,
REST, TTLL7, SYT2, WNK1, JADE2, KMT2D, XPO7, TIGD5, BCL9L, NAA15, CDC37L1, STRBP, SLITRK1, TBC1D4, UBXN7, ACTG1, PDS5A, CBARP, BAZ2B, CDC20B, ZNF827, DPYSL3, LRRC36, ST8SIA4, PSMF1,
CELF2, KATNBL1, KPNB1, GNPNAT1, DISC1, KPNA3, UBE2E3, CYRIA, MAK16, ENPP2, GNAI3, STAMBPL1, NFIB, APBA1, STAG1, VAMP4, MSI2, GK, ETF1, ICE1, VSNL1, EDIL3, SPRY3, TAOK3, VCF1

Predicted targets whose best site is 7mer-m8 (366):
PDE3B, HPSE2, FSTL4, FDXR, NFATC2, ACACB, CDC27, ZBTB34, SEL1L3, LONRF1, SNX11, YTHDC1, PRKAB2, GSKIP, KIF1B, ORC6, AKAP12, BLMH, POMGNT1, CHIC1, PIK3R1, HMGA2, RAB40AL, TNIK, CDK5R1,
SMS, CNTNAP1, SINHCAF, GLRA2, SLC26A10P, RORB, UNC80, AC068987.1, FBXW7, PI4KB, PABPC1L, IARS1, CAPZA2, BOLA3, SLC8A1, LRP1B, BTG2, PNISR, ETV3, ASIC1, GSTCD, HLF, RASSF5, MIGA1, JOSD1,
NOTCH2, LRRC14, KIF21A, RPS6KA3, TLCD3B, GLUD1, SALL1, FAF2, FP15737, ESF1, LRRC8D, RAP2C, NFAT5, UBE2Q1, RGS17, VAMP8, TMC7, ANKRD42, KYAT3, FGF18, KCNH1, DCUN1D4, WNT3A, KCNC4, DCAF5,
SNX30, IHH, SUFU, SLC2A3, PPP6C, SH2D2A, VOPP1, AK2, RGS4, OIP5, SHROOM3, PDK4, PLEKHA1, TMEM259, NUP37, FRYL, PIEZO1, CLCN5, CARM1, CC2D1B, CHD2, RYBP, CEACAM1, ADD1, BTLA,
PGRMC2, ZKSCAN1, CINP, SVEP1, TM7SF3, DCAF10, ATXN1L, RAB40A, KIF23, LHX4, PAG1, RNF24, CCNE1, DIAPH2, ENTPD7, ZDHHC3, KLF7, SETD1B, GRAMD2A, TRAF3, RIMS3, ZHX3, CORO2B, DLL1, GPATCH8,
AMMECR1, UBL3, TBC1D19, CRELD1, FBXL20, GALNT13, UBE2J1, MTFR1L, DYNLL2, KIAA1958, NFAM1, MTMR3, PPM1E, AC005726.1, PCDH17, USP42, LUZP1, RNF125, CD69, CDC42SE1, FERMT2, BTRC, FGF2, TMEM121B, ACOX1,
ESR1, TMEM250, ABL2, KCNK7, BDNF, HIPK2, PWWP2B, RNF152, PRMT8, RFWD3, ROR1, AKAP13, RSPO3, SLC30A10, TLK1, SLC20A2, UHMK1, RAB10, DCTN3, SCAI, SIPA1L2, ELK4, ZBTB37, MFAP3, CEP85L,
AFF4, AL035425.2, GADD45G, ARIH1, HOXB2, UMOD, PPP2R5C, IFFO1, LRIG2, RASSF8, SLC35G1, ZCCHC2, EIF4B, MAPK8, SENP5, COBLL1, ANKIB1, FAM13B, SNCG, ETNK1, CNOT6L, DYNC1LI2, RUNX1T1, EML5, FAT4,
FOXJ2, CHRM1, PDHB, DCP1A, DEPTOR, HNRNPA2B1, ABCF1, CENPBD1P, LRP1, TNFAIP3, ARHGAP17, PLEKHA7, ZC3H12B, ZC3H12C, AVL9, SOWAHC, GPRIN3, UBE2L3, ACER3, SDHAF4, HAPSTR1, SNX18, DPP8, PDIK1L, PALM2AKAP2,
TACC1, AQP11, NCOA2, SYNDIG1, OAF, FURIN, CASK, FBXO10, FNBP1L, MFN2, USP6NL, UBR3, TFRC, ITPRIP, LATS2, YWHAH, MIB1, TGFBR3, RAP2B, VCP, TRIM26, MYB, DNAJB4, ELP1, CCDC178,
SPRY1, EDA, SH3BP5L, BCL2L13, WWP1, SRM, CD164L2, PLAG1, SH3PXD2A, USP14, CSNK1A1, FAM110C, ADAP1, WDFY2, SH3GL2, SPTBN4, ABHD2, ATXN7L1, TOB2, NOL4L, CALU, AKAP2, VPS4A, ASPNAT, MAP4,
CHD6, POU3F2, ZNF449, SLC2A14, GATAD2B, LIN7A, PTH, BAZ2A, CGGBP1, SIM1, CDK6, MTMR4, TGIF2, SPSB4, GALNT7, SBDS, WNT4, THRA, NR2C2, SALL4, PPIG, FAM81A, KAZN, SPIN1, FBXL18,
N4BP1, EXOC5, SYDE2, STYX, ASH1L, PAFAH1B2, PNN, DESI1, GTPBP2, TSPAN9, LIN28A, TNRC6B, MMS19, NECTIN1, NSG1, LRRC55, HYCC2, RAB30, LRRC15, ST8SIA3, MAP2K6, LRP2, SCML4, SLC8A2, MAP3K21,
MFN1, TSPAN5, KANK4, SKOR1, RPRD2, MAPK1IP1L, MAP3K3, HCFC2, DLG4, NREP, OGT, AXIN2, TFCP2L1, CAMKV, MYBL1, TBL1XR1, CPSF2, RORA, AMOT, KIF3B, ZMYM2, VWC2L, ADAMTSL3, HMGN2, CNNM2,
TRABD2B, SLC25A37, ZBTB39, CHST11, DCUN1D5, SUZ12, PPIL4, ENSG00000272822, PAPPA2, NUAK1, ALAD, PCGF5, TRMT112, NOS1, FGF7, VAMP1

Predicted targets whose best site is 8mer (245):
PPP2R3C, KCNA2, CEP72, GREM2, FAM117B, SOX6, DLG5, ST3GAL2, SH3BP5, CLOCK, CUL4A, SLC2A13, SLAIN2, TWF1, EIF5, PRRT2, WDFY4, CDK8, ZNF652, TTC9, PDK3, SEPTIN5, DNAJC3, EBF1, ARIH2,
CELSR2, ZFPM2, GPR12, TPD52, TDG, RBAK, ELOVL6, SCN1A, PATJ, FLOT2, SDCBP, KPNA1, NUDCD2, ARMC8, EIF4EBP2, SCN8A, PCGF2, ARHGAP5, PDE8B, HERC2, NFIA, CLIP1, RASSF4, USF3, FEZF1,
SH3BP4, ARL8A, PDCD10, PDE3A, ALG9, PHF20, KIF5A, NDEL1, LONRF3, EVA1A, UBE4A, CDK14, ARNT, RPGRIP1L, C2CD5, SLC45A4, KIF5C, JAKMIP2, ZBTB20, SUN2, PURB, NLRP1, DICER1, NUP50, PTPN4,
GIT2, XPO4, DYRK2, SIK2, PELI2, AGO1, SYT6, SNX12, MEF2D, MED26, WASHC4, TMEM47, PPIP5K2, SHC3, MBNL2, SCAMP5, AJUBA, EIF1AX, BACH2, PACSIN1, RBM24, KCNK12, RAB1B, OTUD4, ADCYAP1,
KDM7A, ZNF711, TMEM184B, UGGT1, RAI14, HACD3, SNURF, ANO3, SEC22C, PLA2G2F, GOPC, TSHZ2, PRKCE, AGFG1, PTEN, MYNN, PDZD8, IRF2BP2, HELZ, THSD7A, UBR4, GPCPD1, ZNRF2, MMP24, PITPNA,
BAK1, RAB11FIP2, ARMC1, RCAN1, NPAS2, TTBK2, PPP6R2, DUS1L, HIC2, FBXO24, RASAL2, RAB11FIP4, C1orf226, VCAN, FGF10, CXXC1, NPAS3, UPF2, SP3, AGPAT3, ZHX1, SPATS2L, NOVA1, ATP1B2, SEPTIN6,
CCNG2, GPC6, SMARCE1, WNT16, GRIN2A, ST13, ANK1, TBKBP1, DCUN1D3, NF1, GABRB1, RNF38, POGLUT1, MSH6, CDC6, PPP4R3B, TNPO1, HELLS, MBNL3, CACNA2D1, ZBTB10, HACD2, CCDC50, CHD1, ACVR2B,
SCN2A, SIX4, AIFM1, VIRMA, RPUSD1, TLE4, CAB39, SGMS2, TMEM260, KB-1507C5.2, NEDD9, TRIAP1, VCL, SNX3, ANKRD52, NHSL2, FOXP1, FUCA2, PLCB1, ATP13A3, AGO4, TRIM71, LCOR, TMEM239, IGSF3,
MYH9, TGM3, ZC3H7B, MBNL1, KAT7, SEMA6A, ZNF654, NEK10, DCBLD2, SATB2, PAWR, FUBP1, RRAGC, CNDP1, ATXN1, GATAD2A, AGO3, SUSD6, PLEKHF2, ITSN1, PRKG1, PRP4K, HMGA1, SGSM2, GABRG2,
PHYHIPL, KHDC4, BCLAF3, SRGAP2, SNRK, CDK12, ARID2, CREBRF, ATL2, NR1D2, RTKN2, SRGAP1, VAV3, MARCHF3, TGFBR2, CPEB3, EPC2, SREK1, CSNK1G2, FOXG1

microRNA family: miR-103-3p/107
